Organism: Homo sapiens
Source: ChEA3 tissue library, other lower GI
Content: genes co-expressed with the factor in samples of this tissue

Co-expressed genes (300):
EIF4G2 POGK RBM12 RFX7 RPRD1B ICE1 ZSCAN26 GSK3B SEC24B GTF3C4 EPC2 ATMIN RAB3GAP1 ZFYVE9 MEX3C RNF38 BMPR2 RYK CSDE1 TAB2 IPO5 AHCTF1 NUP133 CUL3 LATS1
POLR1B FOXJ3 CDC23 SEC23IP ROBO1 SENP1 DYRK1A NSMAF LRP6 KIDINS220 ZBTB5 CAMSAP2 RANBP9 SCAF8 MCMBP BICRAL TRAPPC11 ZMYM4 ADNP IARS1 RAB22A ZNF623 ZKSCAN8 TMEM131L UBE4A
PBX1 ZFR MSH6 ZNF134 ATE1 EFCAB14 DHX9 CKAP5 UBTD2 MED23 MTRR ARNT TOPBP1 RALGAPB RABEP1 RCOR1 DIP2B ARID2 RAPGEF2 AMER1 MAP3K7 QSER1 EIF4B TNKS CDC42BPA
ZDBF2 PANX1 MTMR2 PRKCI KPNA4 KLHL11 EXOC2 CDK14 SLC71A1 KDM5B AGO1 ZNF416 MAML2 LNPK KLF12 ATG2B ZFX CCDC6 FRS2 PIK3R4 SOS1 ZNF518B PAK2 TRIM44 WDFY1
RAB3GAP2 XPO4 XRCC5 UTP25 STAG1 ZNF697 POLR2M RBBP9 CAND1 EIF4G3 ZNF12 PRRC1 YWHAQ RLIM TP53BP2 GSPT1 WAC PLEKHA8 PDS5A SP1 MED13 NUP205 DDX47 ANKRD50 ANKIB1
KLHL15 OCRL AFF4 MIB1 DICER1 INPP5F WDR47 SMAD4 CEP170 ZNF45 ANAPC1 MYO1B ZC3H11A TUSC3 UBXN2B ZFP28 GPAM TRIP12 TNKS2 WDR26 BTBD1 MAP2K4 ZZZ3 XPO7 ZXDB
GPRASP2 CACHD1 SP3 DESI2 ATP7A FBXW11 DNAJC13 COPB1 WWC2 BPNT2 TEAD1 CTD-2010I16.1 OPA1 CACNA2D1 MPDZ SNTB1 DARS2 ATF6 HNRNPLL NRAS GATAD2B ZMYND11 TADA1 CSNK2A2 RNF169
BTRC SEPTIN10 NCBP1 NSF C5orf22 ATF2 HECTD1 COG6 BRD10 ZFP62 ZNF41 TMED8 BLTP3B ATPAF1 SNX7 ANKMY2 MED14 MCFD2 ITGB1 FBXO30 ST6GALNAC3 SPIRE1 USP24 LIN54 KDM1A
DCAF12 CBL BRAF UBE3A CSRNP2 TBC1D9 PJA2 NCOA3 URI1 AKAP11 TENT2 TTC3 SOCS5 FER RBM27 SOS2 CLOCK USO1 DCTN4 KLHDC10 SCYL2 KCTD20 ANKRD17 FEM1B RMND5A
KLHL9 CEP120 PYGO1 UBR3 UBE2G1 UBP1 COPG2 ASAP2 PRKD3 GRSF1 FAM171B SMARCA5 PLRG1 ECPAS ZNF594 DCLRE1A MBOAT2 RHOBTB1 WDR48 TASOR2 TPP2 SEL1L DCAF1 SMG8 TJP1
ZNF644 AQR SEPTIN2 FSTL1 CHM ATF7IP RASA1 PAIP1 ASXL2 SLC30A6 SEC31A CDK13 HCFC2 ZYG11B RELCH HIPK1 SAMTOR NHLRC2 ATP11C MSL2 POLR2B GEMIN5 POGLUT3 STRN ELP1
NF1 RARS2 LRP11 CDK19 WDR36 GNA13 AKT3 FKTN DOCK1 MATR3 NCKAP1 LRPPRC TNPO1 IPO8 ACAP2 HSPA13 ZFP1 SLC35A5 SLC49A4 MIA3 NUP160 ZNF227 WAPL MEF2A PCNX4

Transcription factor: ZBTB39 (zinc finger and BTB domain containing 39)
